# SYT12

Organism: Homo sapiens
Source: miEAA, NPInter mature

microRNAs (3):
- hsa-miR-365b-3p
- hsa-miR-103a-2-5p
- hsa-miR-365a-3p
